# nfatc1

Organism: Homo sapiens
Source: Harmonizome dataset GeneRIF Biological Term Annotations
Set type: biological term
Association: gene-biological term associations from literature-supported statements describing functions of genes
Measurement: association by literature curation

nuclear factor of activated T-cells, cytoplasmic, calcineurin-dependent 1. The product of this gene is a component of the nuclear factor of activated T cells DNA-binding transcription complex. This complex consists of at least two components: a preexisting cytosolic component that translocates to the nucleus upon T cell receptor (TCR) stimulation, and an inducible nuclear component. Proteins belonging to this family of transcription factors play a central role in inducible gene transcription during immune response. The product of this gene is an inducible nuclear component. It functions as a major molecular target for the immunosuppressive drugs such as cyclosporin A. Multiple alternatively spliced transcript variants encoding distinct isoforms have been identified for this gene. Different isoforms of this protein may regulate inducible expression of different cytokine genes. [provided by RefSeq, Jul 2013] (NCBI Entrez Gene Database, 4772)

Genes (40):
- BECN1 (beclin 1)
- PAK1 (p21 (RAC1) activated kinase 1)
- TNFSF10 (TNF superfamily member 10)
- CDK2 (cyclin dependent kinase 2)
- TNF (tumor necrosis factor)
- SP7 (Sp7 transcription factor)
- IL1B (interleukin 1 beta)
- CDK4 (cyclin dependent kinase 4)
- TNFSF11 (TNF superfamily member 11)
- ADAMTS9 (ADAM metallopeptidase with thrombospondin type 1 motif 9)
- SPI1 (Spi-1 proto-oncogene)
- RCAN1 (regulator of calcineurin 1)
- ICAM1 (intercellular adhesion molecule 1)
- ITGAM (integrin subunit alpha M)
- ITGB3 (integrin subunit beta 3)
- NFATC2 (nuclear factor of activated T cells 2)
- IFNB1 (interferon beta 1)
- CCND1 (cyclin D1)
- CDK6 (cyclin dependent kinase 6)
- CD28 (CD28 molecule)
- PPP3R1 (protein phosphatase 3 regulatory subunit B, alpha)
- MYOC (myocilin)
- MIR145 (microRNA 145)
- OSCAR (osteoclast associated Ig-like receptor)
- CCL2 (C-C motif chemokine ligand 2)
- MYC (MYC proto-oncogene, bHLH transcription factor)
- NFATC1 (nuclear factor of activated T cells 1)
- CD3G (CD3 gamma subunit of T-cell receptor complex)
- EP300 (EP300 lysine acetyltransferase)
- BCL6 (BCL6 transcription repressor)
- CCNA2 (cyclin A2)
- P2RX7 (purinergic receptor P2X 7)
- ITGB2 (integrin subunit beta 2)
- FOLH1 (folate hydrolase 1)
- LACRT (lacritin)
- DYRK1A (dual specificity tyrosine phosphorylation regulated kinase 1A)
- KDM8 (lysine demethylase 8 (putative))
- ACP5 (acid phosphatase 5, tartrate resistant)
- CALCR (calcitonin receptor)
- VEGFA (vascular endothelial growth factor A)
